# antiadipogenic

Organism: Homo sapiens
Source: Harmonizome dataset GeneRIF Biological Term Annotations
Set type: biological term
Association: gene-biological term associations from literature-supported statements describing functions of genes
Measurement: association by literature curation

Genes (10):
IKBKB, MAPK1, MAPK3, MIR27B, NELL1, NFKB1, PHB1, PPARG, SHH, TNF
